Organism: Homo sapiens
Source: MSigDB 2026.2.Hs, Human Phenotype Ontology

Members (180):
CHRNG, BIN1, SRP54, CACHD1, MYF6, ZFPM2, DNAH7, PAX2, AHDC1, DST, ABCB4, KIF22, MADD, XYLT1, LRRC56, ALDH1A2, TOR1A, FGFR3, HYDIN, BRWD1, ODAD2, SBDS, DNAAF6, PDHA1, HSD3B2,
NDUFB10, PTCD3, ASXL1, LONP1, DNAH11, EMILIN1, DNAH9, RPGR, PIK3CD, DNAAF11, RCC1, GPC3, NHEJ1, SCN4A, GLYCTK, EIF4A3, PSKH1, NSF, ODAD1, NALCN, DMPK, ITGA3, SPINK5, RYR1, PTH1R,
MDFIC, MLYCD, PBX1, ALG14, INPP4A, PLAGL1, IKZF2, SMPD4, SPOP, FOXJ1, CCDC40, DRC2, SLC27A4, UBE3B, ASCC1, NUP214, RAPSN, CSGALNACT1, COG7, PLEC, MMADHC, GAS2L2, ODAD4, DNAAF2, HYMAI,
GALK1, DNM2, SOX9, FBN1, NR1H4, CFAP74, DNAJC21, RALGAPA1, RSPH3, SLC30A9, SPAG1, NME8, CANT1, AEBP1, ALDH7A1, COL13A1, MTMR14, WT1, RSPH9, LAMB2, SNRPB, RUNX2, MT-TT, CFAP221, DRC1,
DNAAF19, CHASERR, GMPPA, FOXF1, TRAF7, CFAP298, NEK10, CCNO, DDX3X, TTC12, SFTPB, MYH3, PSMD12, PLCB4, NME5, DRC4, CUL7, KIAA0753, KNSTRN, ABCB11, GRM7, DNAI1, ODAD3, NPC2, UGGT1,
GSC, NEK8, DNAH5, STK36, GLUL, SHPK, DNAAF1, DNAL1, MCIDAS, TRIP4, PLPBP, DNAAF3, NPHS1, ZMYND10, SNAP25, NPHP3, PEX1, FGF4, COX6A2, SPEF2, GNB2, CCDC39, MTM1, WFDC2, CPT2,
MED16, ARSL, DNAI2, HACD1, COLQ, DAW1, RSPH4A, DNAAF4, ABCA3, CFAP300, NFASC, NKX2-1, ATP8B1, COX14, CLXN, DPM2, ZC4H2, DNAH1, RNF168, SUCLG1, ABCC6, OFD1, RNU5B-1, ENPP1, YWHAZ,
DNAAF5, KAT6A, PLCB3, DNAJB13, RSPH1

Gene list: HP_NEONATAL_RESPIRATORY_DISTRESS
Neonatal respiratory distress. Respiratory difficulty as newborn. [https://orcid.org/0000-0002-0736-9199]
Exact source: HP:0002643
